GO term: 5S class rRNA transcription by RNA polymerase III
Species: Sus scrofa
Database: Gene Ontology annotations
Description: The synthesis of 5S ribosomal RNA (rRNA), or an equivalent rRNA, from a DNA template by RNA polymerase III (Pol III), originating at a type 1 RNA polymerase III promoter.
Identifier: GO:0042791
Synonyms: 5S rRNA transcription
Parent terms: is a transcription by RNA polymerase III; is a rRNA transcription
Aspect: biological process
Evidence codes: IBA biological aspect of ancestor

Genes annotated directly (3):
- GTF3C1 (general transcription factor IIIC subunit 1): involved in, IBA
- GTF3C2 (general transcription factor IIIC subunit 2): involved in, IBA
- GTF3C5 (general transcription factor IIIC subunit 5): involved in, IBA
